molybdenum cofactor deficiency type C
Danio rerio, Alliance of Genome Resources disease annotations

A molybdenum cofactor deficiency that has material basis in homozygous mutation in the GPHN gene on chromosome 14q23.

Identifier: DOID:0111166
Synonyms: combined deficiency of sulfite oxidase, xanthine dehydrogenase and aldehyde oxidase type C; MOCODC; MOCOD type C; molybdenum cofactor deficiency complementation group C; sulfite oxidase deficiency due to molybdenum cofactor deficiency type C
Parent terms: is a molybdenum cofactor deficiency
Evidence codes: IEA electronic annotation

Associated genes (2):
- gphna (gephyrin a): implicated via orthology, IEA based on GPHN (Hsa)
- gphnb (gephyrin b): implicated via orthology, IEA based on GPHN (Hsa)
